microRNA set: Srsf2
Species: Mus musculus
Database: miEAA, miRTarBase mature

microRNAs (2):
- mmu-miR-301b-3p
- mmu-miR-340-5p
